Heart&Muscle
Homo sapiens, miEAA, TAM TissueSpecific precursor

microRNAs (12):
hsa-mir-1-1 hsa-mir-1-2 hsa-mir-133a-1 hsa-mir-133a-2 hsa-mir-133b hsa-mir-198 hsa-mir-206 hsa-mir-302a hsa-mir-302b hsa-mir-302c hsa-mir-302d hsa-mir-367
